TAF1A (Homo sapiens): relations recorded in curated interaction databases

TAF1A interacts with ADARB1 (BioGRID) [PMID 33961781]; ANOS1 (BioGRID) [PMID 33961781]; ANP32A (BioGRID) [PMID 11163245]; APEX1 (BioGRID) [PMID 28986522]; APOBEC3C (BioGRID) [PMID 33961781]; CCDC137 (BioGRID) [PMID 33961781]; CSNK2A2 (IntAct/BioGRID) [PMID 32707033]; DDX21 (BioGRID) [PMID 33961781]; DDX39A (BioGRID) [PMID 32393512]; EAF1 (IntAct/BioGRID) [PMID 26186194, 28514442, 33961781]; ELAPOR1 (BioGRID) [PMID 33961781]; EPB41L3 (BioGRID) [PMID 33961781]; ESR1 (BioGRID) [PMID 12511607]; FGFBP1 (BioGRID) [PMID 33961781]; H1-2 (BioGRID) [PMID 33961781]; H1-4 (BioGRID) [PMID 33961781]; H2AC20 (BioGRID) [PMID 15136563]; H2BC21 (BioGRID) [PMID 15136563]; H3-4 (BioGRID) [PMID 11163245]; H3C1 (BioGRID) [PMID 15136563]; H3C10 (BioGRID) [PMID 15136563]; H3C11 (BioGRID) [PMID 15136563]; H3C12 (BioGRID) [PMID 15136563]; H3C2 (BioGRID) [PMID 15136563]; H3C3 (BioGRID) [PMID 15136563].
TAF1A interacts with H3C4 (BioGRID) [PMID 15136563]; H3C6 (BioGRID) [PMID 15136563]; H3C7 (BioGRID) [PMID 15136563]; H3C8 (BioGRID) [PMID 15136563]; H4C1 (BioGRID) [PMID 11163245, 15136563]; H4C11 (BioGRID) [PMID 11163245, 15136563]; H4C12 (BioGRID) [PMID 11163245, 15136563]; H4C13 (BioGRID) [PMID 11163245, 15136563]; H4C14 (BioGRID) [PMID 11163245, 15136563]; H4C15 (BioGRID) [PMID 11163245, 15136563]; H4C16 (BioGRID) [PMID 11163245, 15136563]; H4C2 (BioGRID) [PMID 11163245, 15136563]; H4C3 (BioGRID) [PMID 11163245, 15136563]; H4C4 (BioGRID) [PMID 11163245, 15136563]; H4C5 (BioGRID) [PMID 11163245, 15136563]; H4C6 (BioGRID) [PMID 11163245, 15136563]; H4C8 (BioGRID) [PMID 11163245, 15136563]; H4C9 (BioGRID) [PMID 11163245, 15136563]; ILF3 (BioGRID) [PMID 33961781]; INTS14 (IntAct/BioGRID) [PMID 26496610]; JMJD6 (IntAct/BioGRID) [PMID 23455924]; LYAR (BioGRID) [PMID 33961781]; MAGEB2 (BioGRID) [PMID 33961781]; MECP2 (IntAct/BioGRID) [PMID 28514442, 33961781]; MYC (BIND) [PMID 15723054].
TAF1A interacts with NAF1 (IntAct/BioGRID) [PMID 26496610]; NIFK (BioGRID) [PMID 26186194]; NKAPD1 (IntAct/BioGRID) [PMID 25416956]; NOP2 (BioGRID) [PMID 33961781]; NPM1 (BioGRID) [PMID 33961781]; NPM3 (BioGRID) [PMID 33961781]; PDCD11 (BioGRID) [PMID 33961781]; POLR1G (HPRD) [PMID 15226435]; PRKRA (BioGRID) [PMID 33961781]; PURG (BioGRID) [PMID 33961781]; RARA (BioGRID) [PMID 33961781]; RBM34 (IntAct/BioGRID) [PMID 28514442, 33961781]; RNF151 (BioGRID) [PMID 33961781]; RNPS1 (BioGRID) [PMID 33961781]; RPL13 (BioGRID) [PMID 33961781]; RPL13A (BioGRID) [PMID 33961781]; RPL14 (IntAct/BioGRID) [PMID 26186194, 28514442, 33961781]; RPL28 (BioGRID) [PMID 33961781]; RPL3 (BioGRID) [PMID 33961781]; RPL30 (IntAct/BioGRID) [PMID 28514442, 33961781]; RPL36 (BioGRID) [PMID 33961781]; RPL37A (IntAct/BioGRID) [PMID 28514442, 33961781]; RPL4 (BioGRID) [PMID 33961781]; RPL8 (BioGRID) [PMID 33961781]; RPLP0 (BioGRID) [PMID 33961781].
TAF1A interacts with RRN3 (BioGRID) [PMID 11250903]; RUNX2 (HPRD) [PMID 17251981]; SET (IntAct/BioGRID/HPRD) [PMID 11163245, 17318177]; SPCS1 (BioGRID) [PMID 33961781]; STAU1 (BioGRID) [PMID 36232890]; TAF12 (BioGRID) [PMID 17268553]; TAF1B (BIND/IntAct/BioGRID/HPRD) [PMID 7801123, 17318177, 26186194, 28514442, 33961781]; TAF1C (BIND/BioGRID/HPRD) [PMID 7801123, 17318177, 33961781]; TAF1D (IntAct/BioGRID/HPRD) [PMID 17318177, 19615732, 26186194, 28514442, 33961781]; TBP (BIND/IntAct/BioGRID/HPRD) [PMID 7801123, 15315821, 17318177, 26496610, 33961781, 35271311]; TP53 (BioGRID/HPRD) [PMID 10913176]; TRIM44 (IntAct/BioGRID) [PMID 28514442, 33961781]; TSG101 (BioGRID) [PMID 35271311]; UBTF (BioGRID) [PMID 10913176]; VAPB (BioGRID) [PMID 33961781]; WDR5 (IntAct/BioGRID) [PMID 26496610]; ZCCHC10 (BioGRID) [PMID 33961781]; ZNF467 (BioGRID) [PMID 33961781]; ZNF48 (BioGRID) [PMID 33961781]; ZNF512 (IntAct/BioGRID) [PMID 28514442, 33961781]; ZNF668 (BioGRID) [PMID 33961781].
TAF1A is in a complex with TAF1B (IntAct/CORUM) [PMID 7801123, 14681455, 15970593, 17318177, 30693017, 31939151]; TAF1C (IntAct/CORUM) [PMID 7801123, 14681455, 15970593, 17318177, 30693017, 31939151]; TAF1D (IntAct) [PMID 14681455, 15970593, 17318177, 30693017, 31939151]; TBP (IntAct/CORUM) [PMID 7801123, 14681455, 15970593, 17318177, 30693017, 31939151].